positive regulation of maintenance of mitotic sister chromatid cohesion
Bos taurus, Gene Ontology annotations

Any process that increases the extent to which the association between sister chromatids of a replicated chromosome is maintained during a mitotic cell cycle.

Identifier: GO:0034184
Parent terms: is a positive regulation of maintenance of sister chromatid cohesion; is a regulation of maintenance of mitotic sister chromatid cohesion
Regulates: positively regulates maintenance of mitotic sister chromatid cohesion
Child terms with annotated genes: positive regulation of maintenance of mitotic sister chromatid cohesion, centromeric (1)
Aspect: biological process
Evidence codes: IEA electronic annotation; ISS sequence or structural similarity

Genes annotated directly (4):
- MACROH2A1 (macroH2A.1 histone): involved in, IEA
- NSMCE2 (NSE2 (MMS21) homolog, SMC5-SMC6 complex SUMO ligase): involved in, IEA; ISS
- SLF1 (SMC5-SMC6 complex localization factor 1): involved in, IEA; ISS
- SLF2 (SMC5-SMC6 complex localization factor 2): involved in, IEA

Further genes annotated to more specific terms (1):
- BUB1 (BUB1 mitotic checkpoint serine/threonine kinase)
